Organism: Homo sapiens
Source: Probes & Drugs

Targets (4):
- NPC1 (NPC intracellular cholesterol transporter 1): biochemical pActivity 6.4
- RAB9A (RAB9A, member RAS oncogene family): biochemical pActivity 6.5
- RORC (RAR related orphan receptor C): biochemical pActivity 4.7
- SMN1 (survival of motor neuron 1, telomeric): biochemical pActivity 5.45

Compound: PD233469
